Organism: Mus musculus
Source: Gene Ontology annotations
Aspect: molecular function
Evidence codes: IBA biological aspect of ancestor; IDA direct assay; IEA electronic annotation; ISO sequence orthology; ISS sequence or structural similarity

Genes annotated directly (1):
- Gnpnat1 (glucosamine-phosphate N-acetyltransferase 1): enables, IDA PMID:10777580; IEA; ISS; IBA; 1 more

GO term: glucosamine 6-phosphate N-acetyltransferase activity
Catalysis of the reaction: D-glucosamine 6-phosphate + acetyl-CoA = N-acetyl-D-glucosamine 6-phosphate + CoA + H+.
Identifier: GO:0004343
Synonyms: glucosamine-phosphate N-acetyltransferase activity
Parent terms: is a N-acetyltransferase activity
